GO term: platelet formation
Species: Danio rerio
Database: Gene Ontology annotations
Description: The process in which platelets bud from long processes extended by megakaryocytes.
Identifier: GO:0030220
Synonyms: platelet extrusion
Parent terms: is a myeloid cell differentiation; is a anatomical structure formation involved in morphogenesis; part of platelet morphogenesis
Aspect: biological process
Evidence codes: IBA biological aspect of ancestor; IMP mutant phenotype

Genes annotated directly (2):
- nbeal2 (neurobeachin-like 2): acts upstream of or within, IMP PMID:21765411 | involved in, IBA
- kdsr (3-ketodihydrosphingosine reductase): acts upstream of or within, IMP PMID:30467204
